microRNA: hsa-miR-3689f
Species: Homo sapiens
Database: DIANA-TarBase v9

Targets supported by PAR-CLIP (163):
ABR, ACSL4, ADD1, ADIPOR2, AGPS, AKIRIN1, ANXA6, AP3B1, API5, ARHGAP12, ARID2, ARNT, ASB3, ATG12, ATPAF1, ATRX, BABAM2, BCL3, BCOR, BOD1L1, BPNT1, BRI3BP, C6orf47, CDK12, CELF1,
CEP63, CFL2, CHD6, CNOT11, COMMD1, COPG2, COPS2, COPS3, CREG1, DDX47, DEMA1, DICER1, DLG5, EIF2AK3, FAM193A, FBN1, FOSL2, FRRS1, GATAD1, GLCCI1, H2BC9, H4C16, HDAC9, HLA-B, HNRNPR,
INIP, ITGAV, JADE1, JMJD1C, KHDC4, KMT2D, KMT2E, KPNA6, LAMP2, LDHA, LRIF1, LUC7L2, MAPK14, MBNL1, MCTP2, MDM2, MFAP3, MIER3, MLLT3, MR1, MRPS33, MT-ND5, NCOA2, NF1, NFIB,
NRDC, NREP, NUDT21, NUP42, PAFAH1B2, PALM2AKAP2, PALS2, PAPOLA, PARD6B, PCBP1, PHC3, PHF20L1, PHTF2, PKN2, POGZ, POLQ, POLR2B, POLR2D, POLR2F, PPP1R10, PRKAA1, PRKAG1, PSMA4, PSMC2, PURB,
RBM12, RBM26, RBM7, REST, RFC1, RIMS3, RORA, RPLP0, RPS27L, RREB1, SAV1, SEPHS1, SERINC3, SH3GL2, SLC25A28, SLC25A46, SLC39A1, SMAD4, SNAPC5, SP1, SP3, SP4, SPRED1, SPTLC1, SRRM2,
SSR2, STK35, STK4, STRN3, SYNCRIP, SYNJ2BP, TARDBP, TECPR2, TET2, TET3, TM2D2, TMBIM4, TMEM170A, TPGS2, TSG101, UBE2E1, UBE2V2, UBE4A, UBR3, USP53, USP9X, VEZF1, VTA1, WDR26, XPOT,
XRCC5, ZBED5, ZBTB43, ZFP62, ZNF317, ZNF367, ZNF507, ZNF562, ZNF626, ZNF706, ZNF804A, ZNF92, ZWILCH
